lethal congenital contracture syndrome 2
Mus musculus, Alliance of Genome Resources disease annotations

A lethal congenital contracture syndrome that can be that has material basis in homozygous mutation in the ERBB3 gene on chromosome 12q13.

Identifier: DOID:0060560
Synonyms: LCCS2; multiple contracture syndrome, Israeli-Bedouin type; multiple contracture syndrome, Israeli Bedouin type A
Parent terms: is a lethal congenital contracture syndrome
Evidence codes: IEA electronic annotation

Associated genes (1):
- Erbb3 (erb-b2 receptor tyrosine kinase 3): implicated via orthology, IEA based on ERBB3 (Hsa)
